Organism: Homo sapiens
Source: KEA3, BioGRID 2021 library
Content: binding partners from BioGRID

Interacting proteins (21):
- FYN (FYN proto-oncogene, Src family tyrosine kinase)
- SPTAN1 (spectrin alpha, non-erythrocytic 1)
- LNX1 (ligand of numb-protein X 1)
- FASLG (Fas ligand)
- GFI1B (growth factor independent 1B transcriptional repressor)
- VIRMA (vir like m6A methyltransferase associated)
- PAM (peptidylglycine alpha-amidating monooxygenase)
- KCTD10 (potassium channel tetramerization domain containing 10)
- CACNA1A (calcium voltage-gated channel subunit alpha1 A)
- DICER1 (dicer 1, ribonuclease III)
- GNB1 (G protein subunit beta 1)
- SNCAIP (synuclein alpha interacting protein)
- CDC5L (cell division cycle 5 like)
- ATXN7 (ataxin 7)
- DISC1 (DISC1 scaffold protein)
- COIL (coilin)
- DTNBP1 (dystrobrevin binding protein 1)
- NDEL1 (nudE neurodevelopment protein 1 like 1)
- RAC1 (Rac family small GTPase 1)
- ENO3 (enolase 3)
- ERBB4 (erb-b2 receptor tyrosine kinase 4)

Kinase: KALRN (kalirin RhoGEF kinase)
